Organism: Mus musculus
Source: Gene Ontology annotations
Aspect: biological process
Evidence codes: IDA direct assay; IEA electronic annotation; ISO sequence orthology

Genes annotated directly (2):
- Ifng (interferon gamma): involved in, IDA PMID:29061364
- Lcn2 (lipocalin 2): involved in, ISO; IEA

GO term: positive regulation of iron ion import across plasma membrane
Any process that activates or increases the frequency, rate or extent of iron ions import across plasma membrane.
Identifier: GO:1904440
Parent terms: is a positive regulation of iron ion transmembrane transport; is a regulation of iron ion import across plasma membrane
Regulates: positively regulates iron ion import across plasma membrane
